BCAT2
Homo sapiens, miEAA, NPInter mature

microRNAs (20):
- hsa-miR-1197
- hsa-miR-143-3p
- hsa-miR-144-3p
- hsa-miR-149-3p
- hsa-miR-152-3p
- hsa-miR-216a-3p
- hsa-miR-219a-5p
- hsa-miR-296-3p
- hsa-miR-3064-3p
- hsa-miR-328-3p
- hsa-miR-338-3p
- hsa-miR-3681-3p
- hsa-miR-4644
- hsa-miR-4770
- hsa-miR-495-3p
- hsa-miR-6088
- hsa-miR-615-3p
- hsa-miR-6504-3p
- hsa-miR-665
- hsa-miR-92a-1-5p
